GO term: transmitter-gated monoatomic ion channel activity involved in regulation of postsynaptic membrane potential
Species: Drosophila melanogaster
Database: Gene Ontology annotations
Description: Any transmitter-gated ion channel activity that is involved in regulation of postsynaptic membrane potential.
Identifier: GO:1904315
Parent terms: is a transmitter-gated monoatomic ion channel activity
Child terms with annotated genes: acetylcholine-gated monoatomic cation-selective channel activity (11)
Aspect: molecular function
Evidence codes: IBA biological aspect of ancestor

Genes annotated directly: enables, IBA (20):
- CG8916 (uncharacterized protein)
- clumsy (clumsy)
- GluRIA (Glutamate receptor IA)
- GluRIB (Glutamate receptor IB)
- GluRIIA (Glutamate receptor IIA)
- GluRIIB (Glutamate receptor IIB)
- GluRIIC (Glutamate receptor IIC)
- GluRIID (Glutamate receptor IID)
- GluRIIE (Glutamate receptor IIE)
- Grd (Glycine receptor)
- Grik (grik)
- Ir21a (Ionotropic receptor 21a)
- Ir25a (Ionotropic receptor 25a)
- Ir64a (Ionotropic receptor 64a)
- Ir75d (Ionotropic receptor 75d)
- Ir76b (Ionotropic receptor 76b)
- Ir8a (Ionotropic receptor 8a)
- Ir93a (Ionotropic receptor 93a)
- KaiR1D (Kainate-type ionotropic glutamate receptor subunit 1D)
- Nmdar2 (NMDA receptor 2)

Further genes annotated to more specific terms (11):
nAChRalpha3, nAChRalpha1, nAChRbeta3, nAChRalpha6, NtR, nAChRalpha5, nAChRalpha4, nAChRbeta2, nAChRalpha2, nAChRalpha7, nAChRbeta1
